Disease: Methylmalonic acidemia with homocystinuria, type cblD
Species: Homo sapiens
Database: Orphanet rare diseases and associated genes
Description: cblD type methylmalonic acidemia with homocystinuria is a form of methylmalonic acidemia with homocystinuria, an inborn error of vitamin B12 (cobalamin) metabolism characterized by variable biochemical, neurological and hematological manifestations.
Identifier: ORPHA:79283
Parent terms: is a Methylmalonic acidemia with homocystinuria

Associated genes (1):
- MMADHC (metabolism of cobalamin associated D): disease-causing germline mutation(s), PMID:20301409 PMID:20301503
